developmental and epileptic encephalopathy 37
Xenopus laevis, Alliance of Genome Resources disease annotations

A developmental and epileptic encephalopathy characterized by onset of intractable seizures or abnormal movement in the first years of life and developmental delay or regression after seizure onset that has material basis in homozygous or compound heterozygous mutation in the FRRS1L gene (604574) on chromosome 9q31.

Identifier: DOID:0080435
Synonyms: DEE37; early infantile epileptic encephalopathy 37; EIEE37
Parent terms: is a early infantile epileptic encephalopathy; is a autosomal recessive disease; is a developmental and epileptic encephalopathy
Evidence codes: IEA electronic annotation

Associated genes (1):
- frrs1l.L (ferric-chelate reductase 1-like L homeolog): implicated via orthology, IEA based on FRRS1L (Hsa)
